Organism: Homo sapiens
Source: Probes & Drugs

Targets (35):
- ADRA1A (adrenoceptor alpha 1A): biochemical pActivity 7.11; cellular pActivity 6.02
- ADRA1B (adrenoceptor alpha 1B): biochemical pActivity 7.26
- ADRA1D (adrenoceptor alpha 1D): cellular pActivity 7.43
- ADRA2A (adrenoceptor alpha 2A): cellular pActivity 6.26
- ADRA2B (adrenoceptor alpha 2B): biochemical pActivity 5.82; cellular pActivity 7.36
- ADRA2C (adrenoceptor alpha 2C): biochemical pActivity 5.73; cellular pActivity 6.82
- AMPC: biochemical pActivity 4.35
- CHRM1 (cholinergic receptor muscarinic 1): antagonist; biochemical pActivity 7.44; cellular pActivity 9.26; drug target
- CHRM2 (cholinergic receptor muscarinic 2): antagonist; biochemical pActivity 6.84; cellular pActivity 7.6
- CHRM3 (cholinergic receptor muscarinic 3): biochemical pActivity 7.57; cellular pActivity 8.89
- CHRM4 (cholinergic receptor muscarinic 4): cellular pActivity 8.62
- CHRM5 (cholinergic receptor muscarinic 5): cellular pActivity 8.77
- DRD1 (dopamine receptor D1): cellular pActivity 4.68
- DRD2 (dopamine receptor D2): biochemical pActivity 4.75
- DRD3 (dopamine receptor D3): biochemical pActivity 5.55; cellular pActivity 6.42
- HRH1 (histamine receptor H1): antagonist; biochemical pActivity 7.88; cellular pActivity 8.96
- HRH2 (histamine receptor H2): cellular pActivity 5.92
- HTR2A (5-hydroxytryptamine receptor 2A): cellular pActivity 7.62
- HTR2B (5-hydroxytryptamine receptor 2B): biochemical pActivity 6.86; cellular pActivity 6.7
- HTR2C (5-hydroxytryptamine receptor 2C): biochemical pActivity 4.91; cellular pActivity 7.36
- HTR6 (5-hydroxytryptamine receptor 6): cellular pActivity 5.72
- KCNH2 (potassium voltage-gated channel subfamily H member 2): biochemical pActivity 6.05
- KMT2A (lysine methyltransferase 2A): biochemical pActivity 4.95
- MEN1 (menin 1): biochemical pActivity 4.95
- OPRD1 (opioid receptor delta 1): biochemical pActivity 4.96
- OPRK1 (opioid receptor kappa 1): biochemical pActivity 6.0
- OPRM1 (opioid receptor mu 1): biochemical pActivity 5.24
- PMP22 (peripheral myelin protein 22): biochemical pActivity 4.42
- RORC (RAR related orphan receptor C): biochemical pActivity 5.7
- SIGMAR1 (sigma receptor chaperone 1): cellular pActivity 7.04
- SLC29A1 (solute carrier family 29 member 1 (Augustine blood group)): biochemical pActivity 4.42
- SLC6A19 (solute carrier family 6 member 19): inhibitor; biochemical pActivity 4.36
- SLC6A2 (solute carrier family 6 member 2): inhibitor; biochemical pActivity 5.31; cellular pActivity 5.86
- SLC6A3 (solute carrier family 6 member 3): inhibitor; biochemical pActivity 6.51; cellular pActivity 6.66
- SLC6A4 (solute carrier family 6 member 4): inhibitor; biochemical pActivity 4.62

Compound: benzatropine
